# HIF1 Signaling

Organism: Homo sapiens
Source: Enrichr library Elsevier Pathway Collection
Set type: genes taking part in a curated pathway
Resource: http://www.transgene.ru/disease-pathways/

Genes (24):
ANG, APEX1, ARNT, EGLN1, EGLN2, EGLN3, EP300, EPO, GAPDH, HIF1A, HIF1AN, HIPK2, NOS1, NOS2, OS9, PFKFB3, RWDD3, SAT2, SLC2A1, TXN, TXNRD1, USP20, VEGFA, VHL
